# IkappaB kinase activity (GO:0008384)

Organism: Rattus norvegicus
Source: miEAA, GO Annotations indirect mature

microRNAs (1):
rno-miR-199a-5p
